GO0001656 metanephros development
Mus musculus, miEAA, miRWalk GO mature

microRNAs (37):
mmu-let-7b-5p, mmu-miR-103-3p, mmu-miR-106b-5p, mmu-miR-124-3p, mmu-miR-128-3p, mmu-miR-133a-3p, mmu-miR-136-5p, mmu-miR-137-3p, mmu-miR-149-5p, mmu-miR-15a-5p, mmu-miR-16-5p, mmu-miR-17-5p, mmu-miR-181a-1-3p, mmu-miR-181a-5p, mmu-miR-195a-5p, mmu-miR-206-3p, mmu-miR-20a-5p, mmu-miR-210-3p, mmu-miR-21a-5p, mmu-miR-223-3p, mmu-miR-24-3p, mmu-miR-297a-5p, mmu-miR-29c-3p, mmu-miR-301b-3p, mmu-miR-30e-5p,
mmu-miR-340-5p, mmu-miR-34a-5p, mmu-miR-34b-5p, mmu-miR-34c-5p, mmu-miR-362-5p, mmu-miR-425-5p, mmu-miR-449a-5p, mmu-miR-497a-5p, mmu-miR-503-5p, mmu-miR-541-5p, mmu-miR-758-3p, mmu-miR-9-5p
